GO term: membrane assembly
Species: Escherichia coli K-12
Database: Gene Ontology annotations
Description: The aggregation, arrangement and bonding together of a set of components to form a membrane.
Identifier: GO:0071709
Parent terms: is a cellular component assembly; is a membrane organization; part of membrane biogenesis
Child terms with annotated genes: Gram-negative-bacterium-type cell outer membrane assembly (17)
Aspect: biological process
Evidence codes: IEA electronic annotation

Genes annotated directly (1):
- bamA (outer membrane protein assembly factor BamA): involved in, IEA

Further genes annotated to more specific terms (16):
- lptD (lipopolysaccharide assembly protein LptD)
- lptA (lipopolysaccharide transport system protein LptA)
- lpxT (lipid A-core phosphotransferase)
- lptF (lipopolysaccharide transport system protein LptF)
- bamE (outer membrane protein assembly factor BamE)
- bamD (outer membrane protein assembly factor BamD)
- bamB (outer membrane protein assembly factor BamB)
- surA (chaperone SurA)
- bamC (outer membrane protein assembly factor BamC)
- skp (periplasmic chaperone Skp)
- lptE (lipopolysaccharide assembly protein LptE)
- lptM (LptD oxidative maturation-associated lipoprotein)
- lptG (lipopolysaccharide transport system protein LptG)
- lptB (lipopolysaccharide transport system ATP binding protein LptB)
- lptC (lipopolysaccharide transport system protein LptC)
- bepA (beta-barrel assembly-enhancing protease)
